Organism: Mus musculus
Source: miEAA, miRTarBase mature

microRNAs (33):
mmu-miR-466d-5p mmu-miR-466i-5p mmu-miR-324-3p mmu-miR-466f-3p mmu-miR-466b-3p mmu-miR-466k mmu-miR-466o-3p mmu-miR-329-3p mmu-miR-466p-3p mmu-miR-466d-3p mmu-miR-466i-3p mmu-miR-297b-5p mmu-miR-466n-3p mmu-miR-1187 mmu-miR-466e-3p mmu-miR-466a-3p mmu-miR-466p-5p mmu-miR-136-5p mmu-miR-466e-5p mmu-miR-466a-5p mmu-miR-466l-5p mmu-miR-297a-5p mmu-miR-297c-5p mmu-miR-875-5p mmu-miR-1b-5p
mmu-miR-467g mmu-miR-669f-3p mmu-miR-669m-3p mmu-miR-297b-3p mmu-miR-466c-3p mmu-miR-362-3p mmu-miR-466m-3p mmu-miR-467f

microRNA set: Gfod1
